Organism: Homo sapiens
Source: miEAA, miRTarBase mature

microRNAs (1):
hsa-miR-335-5p

microRNA set: FGF16
